# autosomal recessive Segawa syndrome

Organism: Mus musculus
Source: Alliance of Genome Resources disease annotations
Evidence codes: IEA electronic annotation; TAS traceable author statement

A dystonia that is characterized by onset in infancy of dopa-responsive dystonia and that has material basis in homozygous or compound heterozygous mutation in the tyrosine hydroxylase gene (TH) on chromosome 11p15.

Associated genes (1):
- Th (tyrosine hydroxylase): implicated, TAS (Th<tm1.1Ehess>) PMID:26220941; TAS (Th<tm1.1Ehess>) PMID:28949038 | implicated via orthology, IEA based on TH (Hsa)

Identifier: DOID:0051059
Synonyms: autosomal recessive DOPA-responsive dystonia; Dystonia, Dopa-Responsive, With Or Without Hyperphenylalaninemia, Autosomal Recessive; infantile parkinsonism, autosomal recessive; Segawa Syndrome, Autosomal Recessive; TH-deficient dopa-responsive dystonia; TH-deficient DRD
Parent terms: is a autosomal recessive disease; is a dystonia
